# microfibril

Organism: Rattus norvegicus
Source: Gene Ontology annotations
Aspect: cellular component
Evidence codes: IBA biological aspect of ancestor; IEA electronic annotation; ISO sequence orthology; ISS sequence or structural similarity

Extracellular matrix components occurring independently or along with elastin. Thought to have force-bearing functions in tendon. In addition to fibrillins, microfibrils may contain microfibrillar-Associated Proteins (MFAPs): MFAP1, MFAP2 (also known as MAGP-1), MFAP3, MFAP4, and MFAP5 (also known as MAGP-2).

Genes annotated directly (5):
- Ltbp1 (latent transforming growth factor beta binding protein 1): located in, ISS; ISO
- Ltbp4 (latent transforming growth factor beta binding protein 4): located in, ISO
- Mfap1a (microfibrillar-associated protein 1A): located in, ISO
- Mfap2 (microfibril associated protein 2): is active in, IBA | located in, ISO
- Mfap5 (microfibril associated protein 5): is active in, IBA

Genes annotated directly: located in, IEA (5):
Hspg2, Lama1, Col16a1, Ttc27, Col6a1

Genes annotated directly: located in, IEA; ISO (4):
Fbn1 Mfap4 Fbn2 Thsd4

Identifier: GO:0001527
Synonyms: extended fibrils
Parent terms: is a supramolecular fiber; part of elastic fiber
